# cell wall organization or biogenesis

Organism: Candida albicans SC5314
Source: Gene Ontology annotations
Aspect: biological process
Evidence codes: IMP mutant phenotype

A process that results in the biosynthesis of constituent macromolecules, assembly, arrangement of constituent parts, or disassembly of a cell wall.

Genes annotated directly (1):
- CHO1 (CDP-diacylglycerol-serine O-phosphatidyltransferase): acts upstream of or within, IMP PMID:20132453

Further genes annotated to more specific terms (228):
SEC20, CAALFM_C401220CA, BIG1, MNN47, PGA31, SAM37, CAALFM_C114060WA, SAP2, PEP12, RCK2, CAG1, SKN2, MDM10, HAC1, VAN1, HHF1, GSL1, ARP2, MNN26, APM4, TSA1B, SRB1, SSK1, MNN10, ENG1,
ENT2, BGL2, MDM34, CWH43, PGA1, MNN43, CAALFM_C401420WA, CIS303, OPY2, CDA2, YPS7, RAC1, RCA1, PBS2, OCH1, PGA59, MKC1, HOS1, TSA1, MID1, ECM33, MDM12, RHD3, CMK1, RBR3,
GAL102, CIS304, CHK1, ADA2, PGA13, CMK2, CAS4, CDC42, DPM1, KRE6, XOG1, HYM1, BMT4, DCK1, PHR3, PGA26, PGA62, GDA1, SMF11, KRE5, SMP3, MNN9, GSL2, MNT3, PHR2,
FEN12, SKN1, KRE1, SAP8, SUR7, CST20, ZCF31, URA3, KIC1, GPI14, CWH8, GAL10, HHT21, SNF7, PMR1, FMP45, HOG1, PGA5, SDD3, MNN24, SAP1, IRS4, SAP190, MNN42, MP65,
MNN2, MNN21, HXK1, IFU5, KTR2, CBK1, PIR32, MNN46, PFY1, DPM2, PHR1, DPM3, MNN41, SSR1, MSB2, CSP2, FLC2, SIM1, RHB1, FGR41, CAALFM_C602940CA, CAS5, SAP7, SSU81, SSN8,
VPS28, SAP4, CIS302, FLC1, SUN41, SLA1, CEK1, CIS301, UBI4, TCA17, MOB2, CIS308, RLM1, ROT2, SMI1, ANP1, SPF1, RVS167, HWP1, MNN23, PIR1, INP51, PGA4, PKC1, ACF2,
ENO1, ABG1, PMI1, TPK1, BMT3, RHD1, ECM25, SMI1B, CIS312, HST7, KRE62, POP2, UTR2, MNN44, CSP1, ECM7, MNN22, TPK2, SAP9, SAP3, BMT1, CWT1, GSC1, PMT1, SAP155,
TAF14, ERI1, RBT1, SAC1, BEM2, KER1, FEN1, CWP419, FLC3, INP52, SCW4, SMF12, CPH1, SOG2, GPA2, SCW11, CCR4, PDE2, DFG5, MNT2, SAP10, EVP1, RVS161, CHT3, CMP1,
ACE2, MNS1, NUM11, LMO1, MNT1, KTR4, SFP1, CAALFM_C103750WA, BST1, MNN45, GOA1, DSE1, SOK1, MNN4, CRH12, CDC10, DCW1, SAP6, PMT4, KRE9, GCN5, CWH41, ZCF21, ROM2, MMM1,
SAP5, CRH11, MYO5

Identifier: GO:0071554
Synonyms: cell wall organisation or biogenesis; cell wall organization or biogenesis at cellular level; cellular cell wall organisation or biogenesis; cellular cell wall organization or biogenesis
Parent terms: is a cellular process
Child terms with annotated genes: cell wall biogenesis (103); cell wall macromolecule metabolic process (54); cell wall organization (150); fungal-type cell wall organization or biogenesis (201)
